Organism: Rattus norvegicus
Source: Rat Genome Database disease ontology annotations
Evidence codes: ISO sequence orthology

Genes annotated directly (1):
- Fbxl4 (F-box and leucine-rich repeat protein 4): ISO from OMIM; ISO from ClinVar PMID:16199547

Disease: mitochondrial DNA depletion syndrome 13
A mitochondrial DNA depletion syndrome that is characterized by early infantile onset of encephalopathy, hypotonia, lactic acidosis, and severe global developmental delay, and has material basis in autosomal recessive inheritance of homozygous mutation in the F-box and leucine-rich repeat protein 4 gene on chromosome 6q16.
Identifier: DOID:0080131
Synonyms: FBXL4 deficiency; FBXL4-related condition; FBXL4-related encephalomyopathic mitochondrial DNA depletion syndrome; mitochondrial DNA depletion syndrome 13 (encephalomyopathic type); MTDPS13
Parent terms: is a autosomal recessive disease; is a mitochondrial DNA depletion syndrome; is a mitochondrial encephalomyopathy
